Disease: Kearns-Sayre syndrome
Species: Homo sapiens
Database: Rat Genome Database disease ontology annotations
Description: A chronic progressive external ophthalmoplegia characterized by progressive external ophthalmoplegia, pigmentary retinopathy, and one or more of heart block, cerebellar ataxia, or a cerebrospinal fluid protein level above 100 mg/dl, that has material basis in deletion of mitochondrial DNA. Onset is before 20 years of age.
Identifier: DOID:12934
Synonyms: chronic progressive external ophthalmoplegia with myopathy; CPEO with myopathies; CPEO with myopathy; CPEO with ragged-red fibers; Kearn Sayre Mitochondrial Cytopathy; Kearns-Sayre Mitochondrial Cytopathy
Parent terms: is a cardiomyopathy; is a retinitis pigmentosa; is a chronic progressive external ophthalmoplegia; is a syndrome; is a Mitochondrial Cytopathy
Evidence codes: EXP inferred from experiment; ISO sequence orthology; ISS sequence or structural similarity

Genes annotated directly (4):
- IL1A (interleukin 1 alpha): EXP from CTD PMID:7979221
- TFAM (transcription factor A, mitochondrial): ISS from MouseDO
- PPARGC1A (PPARG coactivator 1 alpha): ISO PMID:23406886
- IL1B (interleukin 1 beta): EXP from CTD PMID:7979221
